Organism: Dictyostelium discoideum
Source: Gene Ontology annotations
Aspect: biological process
Evidence codes: IBA biological aspect of ancestor; IEA electronic annotation

Genes annotated directly (2):
- DDB_G0284731 (hypothetical protein): involved in, IEA
- DDB_G0284275 (hypothetical protein): involved in, IBA

Further genes annotated to more specific terms (5):
- DDB_G0274965 (CHR group protein)
- DG1080 (CHR group protein)
- DDB_G0273139 (hypothetical protein)
- DDB_G0274777 (DEAD/DEAH box helicase domain-containing protein)
- DDB_G0273611 (hypothetical protein)

GO term: replication fork processing
The process in which a DNA replication fork that has stalled is restored to a functional state and replication is restarted. The stalling may be due to DNA damage, DNA secondary structure, bound proteins, dNTP shortage, or other causes.
Identifier: GO:0031297
Synonyms: collapsed replication fork processing; recovery from replication fork arrest; recovery from replication fork stalling
Parent terms: is a DNA-templated DNA replication maintenance of fidelity
Child terms with annotated genes: replication fork reversal (3); mitotic recombination-dependent replication fork processing (2)
